nemaline myopathy 2
Homo sapiens, Rat Genome Database disease ontology annotations

A nemaline myopathy that has material basis in homozygous or compound heterozygous mutation in the NEB gene on chromosome 2q23.

Identifier: DOID:0110928
Synonyms: congenital myopathy 2; NEM2; nemaline myopathy 2, autosomal recessive; nemaline myopathy caused by mutation in the nebulin gene; nemaline myopathy, NEB-related; nemaline myopathy type 2
Parent terms: is a autosomal recessive disease; is a nemaline myopathy
Evidence codes: EXP inferred from experiment; IAGP association of genotype and phenotype; ISS sequence or structural similarity

Genes annotated directly (4):
- ACTA1 (actin alpha 1, skeletal muscle): IAGP from ClinVar PMID:12921789
- CASR (calcium sensing receptor): IAGP from ClinVar PMID:25741868
- NEB (nebulin): EXP from CTD; IAGP from ClinVar; IAGP from OMIM; 34 more
- RIF1 (replication timing regulatory factor 1): IAGP from ClinVar PMID:28492532
